Organism: Homo sapiens
Source: ChEA3 tissue library, hematopoietic
Content: genes co-expressed with the factor in samples of this tissue

Co-expressed genes (300):
RARA, SLC15A3, SBNO2, EFHD2, JUNB, MAFB, RNF166, TCIRG1, TNFRSF1B, SPI1, SECTM1, PSAP, ZMYND15, COTL1, G0S2, METRNL, ZBTB7B, GRINA, VASP, ARRB2, OGFR, EHD1, ADM, ABHD17A, VSIR,
ARAP1, THEMIS2, FTH1, FMNL1, RELT, LRRC25, CEBPD, C5AR1, PLEKHO2, EHBP1L1, MGAT1, MIDN, IER3, FGR, PREX1, HES4, PLPPR2, GADD45B, SH2B2, CYBA, SLC16A3, GABARAPL1, CHMP4B, UNC93B1, RP1-229K20.5,
GMIP, GNAI2, HLA-B, NLRP6, MAP7D1, C10orf105, SLC6A6, ADAM8, TNFAIP3, UPP1, ZFP36, BCL3, BCL6, CTSZ, FOSL2, ARL8A, SNX18, ACSL1, GNB2, HLA-C, PLEC, FURIN, PHC2, TYMP, RIN3,
ZNF703, CSNK1D, MYO1F, PRKACA, PLEKHM2, RXRA, ESRRA, KCNQ1, SH3BP2, NFAM1, CTD-3214H19.16, MARK2, RP11-120K18.3, ITGB2, STX11, RNASET2, RP11-295K3.1, G6PD, SERPINA1, PITPNM1, BTG1, APOBR, TREM1, NFKBIA, CTSD,
TREML5P, PLXNB2, CSNK1G2, ZFP36L1, ECE1, IQSEC1, NBEAL2, ZDHHC18, HELZ2, TLR2, HK3, RP11-47G11.2, LILRB2, NCF2, ATG2A, FLNA, PRR7, AQP9, TLR4, PGAP6, PNPLA6, SLC11A1, CST3, GRK6, ZC3H12A,
SIRPA, HCK, TBC1D2, SMPDL3A, MINK1, KDM6B, LMTK1, PELI1, PPP1R9B, LYPD2, TMEM259, PIM3, IL10RA, TRAPPC14, NFKB2, AMDHD2, REXO1, IER5, NAMPT, SOCS3, CD300E, TFE3, DUSP1, RAPGEF1, NPEPL1,
DCAF15, ARHGEF10L, NADK, MAPK7, SDF4, CTSS, SCYL1, FCN1, IMPDH1, RAB5C, TGFB1, FBRS, DNAJC5, PNPLA2, PFKFB3, JDP2, CXCL16, ZYX, CIMAP1B, ARHGAP45, SH3BP1, PPP1R12C, LYN, ELF4, FCGR2C,
IFITM10, PXN, RASA3, GAA, INO80B-WBP1, UBTD1, VEGFA, PDK4, NCF1C, FAM20C, NCOR2, TSC22D4, SNAPC2, ATP6V0C, LIMD2, ARHGEF1, SKI, SMARCD3, LFNG, MYO9B, ITM2B, ANAPC2, WAS, LEMD2, CSK,
QSOX1, NINJ1, NACC2, CD93, OSM, MS4A14, LMF2, LILRA1, HLA-A, GPBAR1, FCGR1A, NDOR1, FCGR1BP, IRS2, STK10, STX1A, LAMP1, CCDC71L, RP4-583P15.15, PIK3R5, LILRA3, DNAJB2, MKNK2, FAM110A, RHOB,
CSF1R, TNFAIP2, MYO1G, CCDC88B, LRP10, LIPN, IGF2R, TAF10, TNIP1, RAB35, CORO1B, SLC49A3, CXCL8, PPP1R15A, CFP, EMILIN2, CLASRP, RP5-966M1.6, MBD2, TMC6, ZNF385A, LLNLF-176F2.1, ABCD1, LASP1, LRP1,
ZBTB7A, IL1RN, SH3BP5L, ZNF316, CIC, A3GALT2, STK40, KNDC1, NOD2, TMSB10, PRELID1, ULK1, TMEM127, CDKN1A, ARAP3, THBS1, RNPEPL1, CHPF2, SNN, CARD9, TAMALIN, UNC119, FZR1, AP2A1, RPS9,
GRN, PILRA, MAP2K1, KIFC2, ERF, VCAN, LMNA, LYNX1, IKBKG, SCAF1, MMP25, USF2, MYH9, LTB4R2, RNF19B, PPP1R18, OLIG1, IL13RA1, PLEKHO1, CA4, POR, RASSF5, CLCN7, FGL2, ZDHHC7

Transcription factor: CEBPB (CCAAT enhancer binding protein beta)
